Pathway: Disulfiram Action Pathway
Species: Mus musculus
Database: PathWhiz, Enrichment Map gene sets
Identifier: PW000431
Note: members projected from human orthologs

Genes (21):
- Acss1 (acyl-CoA synthetase short-chain family member 1)
- Acss2 (acyl-CoA synthetase short-chain family member 2)
- Aldh1b1 (aldehyde dehydrogenase 1 family, member B1)
- Aldh2 (aldehyde dehydrogenase 2, mitochondrial)
- Aldh3a1 (aldehyde dehydrogenase family 3, subfamily A1)
- Aoc1 (amine oxidase, copper-containing 1)
- Cat (catalase)
- Comt (catechol-O-methyltransferase)
- Cyp2e1 (cytochrome P450, family 2, subfamily e, polypeptide 1)
- Dbh (dopamine beta hydroxylase)
- Dct (dopachrome tautomerase)
- Ddc (dopa decarboxylase)
- Fah (fumarylacetoacetate hydrolase)
- Got1 (glutamic-oxaloacetic transaminase 1, soluble)
- Gstz1 (glutathione transferase zeta 1 (maleylacetoacetate isomerase))
- Haao (3-hydroxyanthranilate 3,4-dioxygenase)
- Hgd (homogentisate 1, 2-dioxygenase)
- Maoa (monoamine oxidase A)
- Mif (macrophage migration inhibitory factor (glycosylation-inhibiting factor))
- Pnmt (phenylethanolamine-N-methyltransferase)
- Tyr (tyrosinase)
